Organism: Homo sapiens
Source: Gene Ontology annotations
Aspect: molecular function
Evidence codes: IBA biological aspect of ancestor; IEA electronic annotation; ISS sequence or structural similarity; TAS traceable author statement

Genes annotated directly (1):
- LIPT2: enables, TAS; IEA; ISS; IBA

GO term: lipoyl(octanoyl) transferase activity
Catalysis of the reaction: L-lysyl-[protein] + octanoyl-[ACP] = H+ + holo-[ACP] + N6-octanoyl-L-lysyl-[protein].
Identifier: GO:0033819
Synonyms: lipoate/octanoate transferase activity; lipoyl (octanoyl)-acyl carrier protein:protein transferase activity; lipoyl (octanoyl)-acyl-carrier-protein-protein N-lipoyltransferase activity; octanoyl-acyl carrier protein-protein N-octanoyltransferase activity; octanoyl-acyl-carrier-protein-protein N-octanoyltransferase activity; octanoyl-acyl-carrier-protein:protein N-octanoyltransferase activity
Parent terms: is a acyltransferase activity, transferring groups other than amino-acyl groups; is a catalytic activity, acting on a protein
